# brain morphogenesis

Organism: Drosophila melanogaster
Source: Gene Ontology annotations
Aspect: biological process
Evidence codes: IMP mutant phenotype

The process in which the anatomical structures of the brain are generated and organized. The brain is one of the two components of the central nervous system and is the center of thought and emotion. It is responsible for the coordination and control of bodily activities and the interpretation of information from the senses (sight, hearing, smell, etc.).

Genes annotated directly (7):
- asp (abnormal spindle): involved in, IMP PMID:24142104
- Dg (Dystroglycan): involved in, IMP PMID:25232965
- ey (eyeless): involved in, IMP PMID:19901536
- mir-279 (mir-279 stem loop): involved in, IMP PMID:18713854
- mir-317 (mir-317 stem loop): involved in, IMP PMID:18713854
- Nipped-B (Nipped-B): involved in, IMP PMID:26544867
- toy (twin of eyeless): involved in, IMP PMID:19901536

Identifier: GO:0048854
Parent terms: is a animal organ morphogenesis; part of brain development
